regulation of muscle cell differentiation
Canis lupus familiaris, Gene Ontology annotations

Any process that modulates the frequency, rate or extent of muscle cell differentiation.

Identifier: GO:0051147
Parent terms: is a regulation of cell differentiation
Regulates: regulates muscle cell differentiation
Child terms with annotated genes: negative regulation of muscle cell differentiation (20); positive regulation of muscle cell differentiation (31); regulation of smooth muscle cell differentiation (17); regulation of striated muscle cell differentiation (32)
Aspect: biological process
Evidence codes: IEA electronic annotation

Genes annotated directly: involved in, IEA (7):
MYOCD, AKIRIN2, IGF2, SUPT6H, CDK9, CAMK1, OR10J5

Further genes annotated to more specific terms (50):
- ACTN3 (actinin alpha 3)
- ARRB2 (arrestin beta 2)
- ATP11A (ATPase phospholipid transporting 11A)
- BHLHE41 (basic helix-loop-helix family member e41)
- BMP10 (bone morphogenetic protein 10)
- BMP4 (bone morphogenetic protein 4)
- CYP26B1 (cytochrome P450 family 26 subfamily B member 1)
- DKK1 (dickkopf WNT signaling pathway inhibitor 1)
- DNMT1 (DNA methyltransferase 1)
- EDN1 (endothelin 1)
- EFEMP2 (EGF containing fibulin extracellular matrix protein 2)
- ENG (endoglin)
- EREG (epiregulin)
- FBXO22 (F-box protein 22)
- FOXO4 (forkhead box O4)
- FRS2 (fibroblast growth factor receptor substrate 2)
- GPER1 (G protein-coupled estrogen receptor 1)
- GSK3A (glycogen synthase kinase 3 alpha)
- GSK3B (glycogen synthase kinase 3 beta)
- HEY1 (hes related family bHLH transcription factor with YRPW motif 1)
- HEY2 (hes related family bHLH transcription factor with YRPW motif 2)
- ID2 (inhibitor of DNA binding 2)
- KIT (KIT proto-oncogene, receptor tyrosine kinase)
- LMOD3 (leiomodin 3)
- MAML1 (mastermind like transcriptional coactivator 1)
- MAPK14 (mitogen-activated protein kinase 14)
- MESP1 (mesoderm posterior bHLH transcription factor 1)
- MMP14 (matrix metallopeptidase 14)
- MYF5 (myogenic factor 5)
- MYF6 (myogenic factor 6)
- MYOD1 (myogenic differentiation 1)
- MYOG (myogenin)
- NFATC1 (nuclear factor of activated T cells 1)
- NFATC2 (nuclear factor of activated T cells 2)
- NFATC3 (nuclear factor of activated T cells 3)
- NOTCH1 (notch receptor 1)
- NOTCH2 (notch receptor 2)
- PDCD4 (programmed cell death 4)
- PIEZO1 (piezo type mechanosensitive ion channel component 1)
- PROX1 (prospero homeobox 1)
- PTBP1 (polypyrimidine tract binding protein 1)
- RBM24 (RNA binding motif protein 24)
- SHOX2 (SHOX homeobox 2)
- SIK1 (salt inducible kinase 1)
- SMAD4 (SMAD family member 4)
- SOD2 (superoxide dismutase 2)
- TCF23 (transcription factor 23)
- TGFB1 (transforming growth factor beta 1)
- TMEM119 (transmembrane protein 119)
- ZBED6 (zinc finger BED-type containing 6)
